Disease: autosomal dominant intellectual developmental disorder 5
Species: Xenopus laevis
Database: Alliance of Genome Resources disease annotations
Description: An autosomal dominant intellectual developmental disorder that has material basis in an autosomal dominant mutation of the SYNGAP1 gene on chromosome 6p21.32.
Identifier: DOID:0070035
Synonyms: autosomal dominant mental retardation 5; autosomal dominant non-syndromic intellectual disability 5; INTELLECTUAL DISABILITY, AUTOSOMAL DOMINANT 5; MRD5; SYNGAP1-RELATED CONDITION; SYNGAP1-RELATED DEVELOPMENTAL AND EPILEPTIC ENCEPHALOPATHY
Parent terms: is a autosomal dominant intellectual developmental disorder
Evidence codes: IEA electronic annotation

Associated genes (2):
- syngap1.L (synaptic Ras GTPase activating protein 1 L homeolog): implicated via orthology, IEA based on SYNGAP1 (Hsa)
- syngap1.S (synaptic Ras GTPase activating protein 1 S homeolog): implicated via orthology, IEA based on SYNGAP1 (Hsa)
